Organism: Homo sapiens
Source: Human Phenotype Ontology gene annotations

Genes with this phenotype in their diseases (91):
- ACTB (actin beta): ACTB-associated syndromic thrombocytopenia (OMIM:620475, 1/8)
- ALPK3 (alpha kinase 3): cardiomyopathy, familial hypertrophic 27 (OMIM:618052, 1/1)
- ARX (aristaless related homeobox): corpus callosum agenesis-abnormal genitalia syndrome (OMIM:300004)
- ASXL1 (ASXL transcriptional regulator 1): Bohring-Opitz syndrome (OMIM:605039)
- ATN1 (atrophin 1): congenital hypotonia, epilepsy, developmental delay, and digital anomalies (OMIM:618494, 4/8)
- ATP6V1E1 (ATPase H+ transporting V1 subunit E1): autosomal recessive cutis laxa type 2C (OMIM:617402, 2/2)
- ATXN7L3 (ataxin 7 like 3): Harel-Tora neurodevelopmental syndrome (OMIM:621377, 1/1)
- BLTP1 (bridge-like lipid transfer protein family member 1): Alkuraya-Kucinskas syndrome (OMIM:617822)
- BORCS8 (BLOC-1 related complex subunit 8): neurodegeneration, infantile-onset, with optic atrophy and brain abnormalities (OMIM:620987, 1/4)
- BPTF (bromodomain PHD finger transcription factor): neurodevelopmental disorder with dysmorphic facies and distal limb anomalies (OMIM:617755, 1/10)
- CCDC22 (CCC complex scaffolding subunit CCDC22): Ritscher-Schinzel syndrome 2 (OMIM:300963, 2/2)
- CCDC47 (coiled-coil domain containing 47): trichohepatoneurodevelopmental syndrome (OMIM:618268, 4/4)
- CDC42 (cell division cycle 42): Takenouchi-Kosaki syndrome (OMIM:616737); Takenouchi-Kosaki syndrome (ORPHA:487796, occasional)
- CHST11 (carbohydrate sulfotransferase 11): osteochondrodysplasia, brachydactyly, and overlapping malformed digits (OMIM:618167, 6/10)
- CPLX1 (complexin 1): developmental and epileptic encephalopathy, 63 (OMIM:617976, 2/3)
- CREBBP (CREB binding lysine acetyltransferase): Menke-Hennekam syndrome 1 (OMIM:618332, 5/24)
- CTU2 (cytosolic thiouridylase subunit 2): microcephaly, facial dysmorphism, renal agenesis, and ambiguous genitalia syndrome (OMIM:618142, 1/3)
- DDX6 (DEAD-box helicase 6): intellectual developmental disorder with impaired language and dysmorphic facies (OMIM:618653, 2/4)
- DHCR7 (7-dehydrocholesterol reductase): Smith-Lemli-Opitz syndrome (OMIM:270400)
- DLK1 (delta like non-canonical Notch ligand 1): Kagami-Ogata syndrome due to maternal 14q32.2 microdeletion (ORPHA:254528, occasional)
- DOT1L (DOT1 like histone lysine methyltransferase): Nil-Deshwar neurodevelopmental syndrome (OMIM:621265, 1/9)
- EBP (EBP cholestenol delta-isomerase): MEND syndrome (ORPHA:401973, frequent); MEND syndrome (OMIM:300960, 1/1)
- EP300 (EP300 lysine acetyltransferase): Menke-Hennekam Syndrome 2 (OMIM:618333, 1/2)
- ERI1 (exoribonuclease 1): Hoxha-Aliu syndrome (OMIM:620662, 1/1)
- EXT2 (exostosin glycosyltransferase 2): seizures-scoliosis-macrocephaly syndrome (OMIM:616682, 2/4); Seizures-scoliosis-macrocephaly syndrome (ORPHA:466926, frequent)
- EZH2 (enhancer of zeste 2 polycomb repressive complex 2 subunit): Weaver syndrome (OMIM:277590)
- FEM1B (fem-1 homolog B): neurodevelopmental disorder with behavioral, ear, and skeletal abnormalities (OMIM:621263, 1/5)
- FGFR2 (fibroblast growth factor receptor 2): Beare-Stevenson cutis gyrata syndrome (OMIM:123790, 1/1)
- GDF6 (growth differentiation factor 6): multiple synostoses syndrome 4 (OMIM:617898)
- GJA5 (gap junction protein alpha 5): chromosome 1q21.1 deletion syndrome (OMIM:612474, 1/21)
- GJA8 (gap junction protein alpha 8): chromosome 1q21.1 deletion syndrome (OMIM:612474, 1/21)
- GLI3 (GLI family zinc finger 3): Pallister-Hall syndrome (ORPHA:672, occasional)
- GNPNAT1 (glucosamine-phosphate N-acetyltransferase 1): rhizomelic dysplasia, Ain-Naz type (OMIM:619598, 1/1)
- GTF3C3 (general transcription factor IIIC subunit 3): neurodevelopmental disorder with dysmorphic facies, brain anomalies, and seizures (OMIM:621201, 1/12)
- HNRNPK (heterogeneous nuclear ribonucleoprotein K): Au-Kline syndrome (OMIM:616580)
- HUWE1 (HECT, UBA and WWE domain containing E3 ubiquitin protein ligase 1): intellectual developmental disorder, X-linked, syndromic, Turner type (OMIM:309590, 9/21)
- IFT140 (intraflagellar transport 140): Cranioectodermal dysplasia 5 (OMIM:621180, 1/2)
- INTS1 (integrator complex subunit 1): neurodevelopmental disorder with cataracts, poor growth, and dysmorphic facies (OMIM:618571, 5/8)
- INTS8 (integrator complex subunit 8): neurodevelopmental disorder with cerebellar hypoplasia and spasticity (OMIM:618572, 3/3)
- KAT8 (lysine acetyltransferase 8): Li-Ghorbani-Weisz-Hubshman syndrome (OMIM:618974, 2/9)
- MAPK1 (mitogen-activated protein kinase 1): Noonan syndrome 13 (OMIM:619087, 1/7)
- MED12 (mediator complex subunit 12): blepharophimosis - intellectual disability syndrome, MKB type (OMIM:300895, 1/5)
- MED16 (mediator complex subunit 16): Guillouet-Gordon syndrome (OMIM:621220, 1/1)
- MED25 (mediator complex subunit 25): Basel-Vanagaite-Smirin-Yosef syndrome (ORPHA:464738, occasional)
- MEG3 (maternally expressed 3): Kagami-Ogata syndrome due to maternal 14q32.2 microdeletion (ORPHA:254528, occasional)
- MYH3 (myosin heavy chain 3): Freeman-Sheldon syndrome (OMIM:193700, 1/1)
- MYOD1 (myogenic differentiation 1): myopathy, congenital, with diaphragmatic defects, respiratory insufficiency, and dysmorphic facies (OMIM:618975, 2/3)
- NEK9 (NIMA related kinase 9): ARTHROGRYPOSIS, PERTHES DISEASE, AND UPWARD GAZE PALSY (OMIM:614262, 1/3)
- OTUD6B (OTU deubiquitinase 6B): intellectual developmental disorder with dysmorphic facies, seizures, and distal limb anomalies (OMIM:617452, 3/12); Early-onset seizures-distal limb anomalies-facial dysmorphism-global developmental delay syndrome (ORPHA:505237, frequent)
- PAN2 (poly(A) specific ribonuclease subunit PAN2): developmental delay with variable cardiac and renal congenital anomalies and dysmorphic facies (OMIM:621384, 1/1)
- PCGF2 (polycomb group ring finger 2): turnpenny-fry syndrome (OMIM:618371)
- PDZD8 (PDZ domain containing 8): intellectual developmental disorder with autism and dysmorphic facies (OMIM:620021, 1/4)
- PIEZO2 (piezo type mechanosensitive ion channel component 2): Gordon syndrome (OMIM:114300)
- PPP1R21 (protein phosphatase 1 regulatory subunit 21): neurodevelopmental disorder with hypotonia, facial dysmorphism, and brain abnormalities (OMIM:619383, 1/6)
- PTBP1 (polypyrimidine tract binding protein 1): STAD syndrome (OMIM:621495, 1/1)
- PUF60 (poly(U) binding splicing factor 60): Intellectual disability-cardiac anomalies-short stature-joint laxity syndrome (ORPHA:508498, occasional)
- RAB11B (RAB11B, member RAS oncogene family): neurodevelopmental disorder with ataxic gait, absent speech, and decreased cortical white matter (OMIM:617807, 1/5)
- RAB3GAP1 (RAB3 GTPase activating protein catalytic subunit 1): Warburg micro syndrome 1 (OMIM:600118, occasional); Martsolf Syndrome 2 (OMIM:619420, 1/1)
- RAB3GAP2 (RAB3 GTPase activating non-catalytic protein subunit 2): Warburg micro syndrome 2 (OMIM:614225)
- RNU5B-1 (RNA, U5B small nuclear 1): neurodevelopmental disorder with seizures and joint laxity (OMIM:621302, 1/4)
- RSPRY1 (ring finger and SPRY domain containing 1): progressive spondyloepimetaphyseal dysplasia-short stature-short fourth metatarsals-intellectual disability syndrome (OMIM:616723, 5/5); Progressive spondyloepimetaphyseal dysplasia-short stature-short fourth metatarsals-intellectual disability syndrome (ORPHA:457395, very frequent)
- RTL1 (retrotransposon Gag like 1): Kagami-Ogata syndrome due to maternal 14q32.2 microdeletion (ORPHA:254528, occasional)
- SETBP1 (SET binding protein 1): Schinzel-Giedion syndrome (ORPHA:798, occasional)
- SF3B4 (splicing factor 3b subunit 4): Nager acrofacial dysostosis (OMIM:154400)
- SIN3A (SIN3 transcription regulator family member A): chromosome 15q24 deletion syndrome (OMIM:613406, 1/11)
- SLC35C1 (solute carrier family 35 member C1): Leukocyte adhesion deficiency type II (ORPHA:99843, occasional)
- SLC6A1 (solute carrier family 6 member 1): Proximal 3p25.3 microdeletion syndrome (ORPHA:435638, occasional)
- SLC6A11 (solute carrier family 6 member 11): Proximal 3p25.3 microdeletion syndrome (ORPHA:435638, occasional)
- SLC6A9 (solute carrier family 6 member 9): atypical glycine encephalopathy (OMIM:617301)
- SMAD4 (SMAD family member 4): Myhre syndrome (OMIM:139210)
- SNRPN (small nuclear ribonucleoprotein polypeptide N): Prader-Willi syndrome due to translocation (ORPHA:177907, occasional)
- SOD1 (superoxide dismutase 1): spastic tetraplegia and axial hypotonia, progressive (OMIM:618598, 1/1)
- SOX5 (SRY-box transcription factor 5): Lamb-Shaffer syndrome (OMIM:616803, occasional)
- TBCK (TBC1 domain containing kinase): hypotonia, infantile, with psychomotor retardation and characteristic facies 3 (OMIM:616900, 3/3)
- TCF4 (transcription factor 4): Pitt-Hopkins syndrome (OMIM:610954, 1/6)
- TELO2 (telomere maintenance 2): TELO2-related intellectual disability-neurodevelopmental disorder (ORPHA:488642, occasional)
- THOC6 (THO complex subunit 6): THOC6-related developmental delay-microcephaly-facial dysmorphism syndrome (ORPHA:363444, occasional)
- TMCO1 (transmembrane and coiled-coil domains 1): craniofacial dysmorphism, skeletal anomalies, and impaired intellectual development 1 (OMIM:213980, occasional)
- TMEM260 (transmembrane protein 260): structural heart defects and renal anomalies syndrome (OMIM:617478, 1/4)
- TMEM94 (transmembrane protein 94): intellectual developmental disorder with cardiac defects and dysmorphic facies (OMIM:618316, 2/10)
- TOP2B (DNA topoisomerase II beta): B-cell immunodeficiency, distal limb anomalies, and urogenital malformations (OMIM:609296, 2/2)
- TPM2 (tropomyosin 2): arthrogryposis, distal, type 1A (OMIM:108120)
- TRAF7 (TNF receptor associated factor 7): cardiac, facial, and digital anomalies with developmental delay (OMIM:618164, 10/42)
- UBE2A (ubiquitin conjugating enzyme E2 A): X-linked intellectual disability, Nascimento type (ORPHA:163956, occasional)
- UGGT1 (UDP-glucose glycoprotein glucosyltransferase 1): Congenital disorder of glycosylation, type IICC (OMIM:621381, 1/1)
- USP9X (ubiquitin specific peptidase 9 X-linked): X-linked female restricted facial dysmorphism-short stature-choanal atresia-intellectual disability (ORPHA:480880, occasional)
- WIPI2 (WD repeat domain, phosphoinositide interacting 2): intellectual developmental disorder with short stature and variable skeletal anomalies (OMIM:618453)
- WSB2 (WD repeat and SOCS box containing 2): Luo-Agrawal neurodevelopmental syndrome (OMIM:621552, 2/5)
- XYLT2 (xylosyltransferase 2): spondylo-ocular syndrome (OMIM:605822, 1/2)
- ZFX (zinc finger protein X-linked): intellectual developmental disorder, X-linked, syndromic 37 (OMIM:301118, 1/18)
- ZNF407 (zinc finger protein 407): short stature, impaired intellectual development, microcephaly, hypotonia, and ocular anomalies (OMIM:619557, 2/2)

Phenotype: Overlapping toe
Describes a foot digit resting on the dorsal surface of an adjacent digit when the foot is at rest. Initially clawing may be dynamic and only noticeable on walking. Over time the plantar plate tears, subluxation occurs at the metatarsophalangeal joint (MTPJ), and the deformity becomes permanent.
Identifier: HP:0001845
Synonyms: Overlapping toes; Overriding toes
Parent terms: is a Toe deformity
